lactate transmembrane transporter activity
Escherichia coli K-12, Gene Ontology annotations

Enables the transfer of lactate from one side of a membrane to the other. Lactate is 2-hydroxypropanoate, CH3-CHOH-COOH; L(+)-lactate is formed by anaerobic glycolysis in animal tissues, and DL-lactate is found in sour milk, molasses and certain fruit juices.

Identifier: GO:0015129
Parent terms: is a monocarboxylic acid transmembrane transporter activity
Aspect: molecular function
Evidence codes: EXP inferred from experiment; IEA electronic annotation

Genes annotated directly (2):
- glcA (glycolate/lactate:H(+) symporter GlcA): enables, EXP PMID:11283302; IEA
- lldP (lactate/glycolate:H(+) symporter LldP): enables, EXP PMID:11785976; EXP PMID:8407843; IEA
